# prefoldin complex

Organism: Mus musculus
Source: Gene Ontology annotations
Aspect: cellular component
Evidence codes: IBA biological aspect of ancestor; IEA electronic annotation; ISO sequence orthology

A multisubunit chaperone that is capable of delivering unfolded proteins to cytosolic chaperonin, which it acts as a cofactor for. In humans, the complex is a heterohexamer of two PFD-alpha and four PFD-beta type subunits. In Saccharomyces cerevisiae, it also acts in the nucleus to regulate the rate of elongation by RNA polymerase II via a direct effect on histone dynamics.

Genes annotated directly (3):
- Pdrg1 (p53 and DNA damage regulated 1): part of, IEA
- Pfdn4 (prefoldin 4): part of, IEA; ISO
- Pfdn1 (prefoldin 1): part of, IEA; ISO

Genes annotated directly: part of, IEA; IBA; ISO (4):
- Pfdn5 (prefoldin 5)
- Vbp1 (von Hippel-Lindau binding protein 1)
- Pfdn6 (prefoldin subunit 6)
- Pfdn2 (prefoldin 2)

Identifier: GO:0016272
Parent terms: is a protein-containing complex
